Organism: Homo sapiens
Source: miEAA, NPInter mature

microRNAs (107):
hsa-miR-3116, hsa-miR-578, hsa-miR-411-3p, hsa-miR-934, hsa-miR-582-3p, hsa-miR-1911-3p, hsa-miR-519a-3p, hsa-miR-143-3p, hsa-miR-27b-3p, hsa-miR-527, hsa-miR-609, hsa-miR-577, hsa-miR-95-3p, hsa-miR-301b-3p, hsa-miR-409-3p, hsa-miR-2054, hsa-miR-1305, hsa-miR-101-3p, hsa-miR-138-2-3p, hsa-miR-1202, hsa-miR-548b-3p, hsa-miR-3121-3p, hsa-miR-605-5p, hsa-miR-548a-5p, hsa-miR-548w,
hsa-miR-3163, hsa-miR-548v, hsa-miR-548i, hsa-miR-340-3p, hsa-miR-154-3p, hsa-miR-580-3p, hsa-miR-190a-5p, hsa-miR-148b-3p, hsa-miR-6088, hsa-miR-518a-3p, hsa-miR-761, hsa-miR-512-3p, hsa-miR-152-3p, hsa-miR-497-3p, hsa-miR-653-5p, hsa-miR-2052, hsa-miR-454-3p, hsa-miR-130b-3p, hsa-miR-17-3p, hsa-miR-130a-3p, hsa-miR-125b-1-3p, hsa-miR-665, hsa-miR-507, hsa-miR-148a-3p, hsa-miR-302f,
hsa-miR-520f-3p, hsa-miR-4273, hsa-miR-4295, hsa-miR-4317, hsa-miR-380-3p, hsa-miR-3143, hsa-miR-548j-5p, hsa-miR-323b-3p, hsa-miR-3120-3p, hsa-miR-26b-3p, hsa-miR-519b-3p, hsa-miR-19b-1-5p, hsa-miR-9-5p, hsa-miR-20b-3p, hsa-miR-630, hsa-miR-559, hsa-miR-20a-3p, hsa-miR-3666, hsa-miR-590-3p, hsa-miR-33a-3p, hsa-miR-624-3p, hsa-miR-30a-3p, hsa-miR-548q, hsa-miR-30e-3p, hsa-miR-770-5p,
hsa-miR-191-3p, hsa-miR-27a-3p, hsa-miR-4770, hsa-miR-3149, hsa-miR-339-3p, hsa-miR-519c-3p, hsa-miR-330-3p, hsa-miR-643, hsa-miR-570-3p, hsa-miR-4263, hsa-miR-1264, hsa-miR-548c-3p, hsa-miR-301a-3p, hsa-miR-548h-5p, hsa-miR-657, hsa-miR-151a-3p, hsa-miR-4299, hsa-miR-30d-3p, hsa-miR-1825, hsa-miR-139-3p, hsa-miR-190b-5p, hsa-miR-19a-3p, hsa-miR-4264, hsa-miR-106a-3p, hsa-miR-379-3p,
hsa-miR-128-3p, hsa-miR-548p, hsa-miR-3152-3p, hsa-miR-1276, hsa-miR-576-3p, hsa-miR-548d-3p, hsa-miR-302c-3p

microRNA set: NME7
